Organism: Caenorhabditis elegans
Source: Alliance of Genome Resources curated wild-type expression

Genes expressed here (7):
- abts-1 (Anion exchange protein): (Nematoda Life Stage, in situ reporter) PMID:21427702
- hum-7 (Unconventional myosin-IXa-like): (adult Ce, expression assay) PMID:30389847; (larva Ce, expression assay) PMID:30389847
- marc-3 (E3 ubiquitin-protein ligase marc-3): (Nematoda Life Stage, in situ reporter) PMID:15877817
- nep-21 (Neprilysin-2;Neprilysin-21): (Nematoda Life Stage, in situ reporter) PMID:11223883
- smp-1 (Sema domain-containing protein;Semaphorin-1A): (Nematoda Life Stage, in situ reporter) PMID:11959817
- srw-145 (G-protein coupled receptors family 1 profile domain-containing protein): (Nematoda Life Stage, in situ reporter) PMID:29293491
- txt-17 (transcellular chaperone signaling (x)cross tissue): (Nematoda Life Stage, expression assay) PMID:38304163

Further genes annotated to more specific terms (184):
aak-2 aakg-4 aakg-5 abt-4 acd-1 add-1 adt-2 ahr-1 aipr-1 alr-1 ant-1.4 argk-1 arx-2 atg-9 bas-1 bgnt-1.1 bus-18 cat-2 ced-7 ceh-43 cle-1 clh-1 cog-1 crp-1 dab-1
daf-14 daf-6 dbl-1 dex-1 dig-1 djr-1.2 dop-1 dop-2 dpy-14 dpy-31 egl-17 egl-19 egl-6 emb-9 enol-1 ets-4 exc-1 exc-4 F11C7.2 F16F9.3 F21G4.1 F25H8.21 F44A2.3 F52E1.2 fbl-1
fbxc-58 fig-1 flp-15 fshr-1 gbas-1 glt-1 gly-18 gon-14 grd-15 grl-10 grl-12 grl-17 grl-2 grl-28 grl-6 gsp-4 hlh-1 hlh-17 hlh-29 hmit-1.2 hmit-1.3 igcm-1 igdb-2 inx-11 inx-12
inx-13 inx-22 inx-3 inx-5 inx-8 inx-9 itr-1 itx-1 K02E11.4 kcc-3 let-2 let-268 lev-8 lgc-55 lin-26 lin-29 lin-44 lin-48 lit-1 lite-1 lst-1 mab-31 mask-1 mig-6 mir-228
mir-235 mls-2 mocs-1 nas-11 nas-31 nas-37 ncam-1 nep-2 nhr-57 nhr-67 nhx-3 nmgp-1 npr-10 nsy-7 otub-1 pdfr-1 pezo-1 plag-15 pnc-1 pps-1 pqbp-1.1 pros-1 pst-1 ptr-10 R11D1.3
rcan-1 rdy-2 rga-2 rgba-1 rhr-1 rhy-1 rig-1 rig-3 rnst-2 rrc-1 ser-3 sin-3 slt-1 sma-1 snf-11 snf-12 sng-1 spig-11 spig-9 srab-8 srh-270 srp-2 srp-6 srr-1 srsx-30
sru-19 srw-29 srx-12 sta-2 syg-1 tba-9 tbb-4 ten-1 tkr-1 toh-1 top-1 trak-1 trxr-1 unc-129 unc-23 unc-33 unc-46 unc-53 unc-6 unc-7 unc-71 unc-73 unc-9 vap-1 ver-1
vha-5 wrk-1 wrt-5 wrt-6 wsp-1 ZK262.2 ZK792.4 ztf-16 ztf-6

Structure: accessory cell
cells that support sensory neurons, similar to glial cells in vertebrates. A category which collectively refers to socket cells, sheath cells, and structural cells, or their processes.  All of these cells extend long processes which serve a supporting role, rather like glia, to form a protective environment around sensory neuron endings.  In addition, some of these cells extend broad thin processes from their somata which wrap around neuronal ganglia, again in a glia-like fashion
Identifier: WBbt:0005762
Parent terms: is a Cell; part of nervous system
Child terms with annotated genes: GLR (20); socket cell (101); neuronal sheath cell (102)
